Organism: Mus musculus (genes given as human orthologs)
Source: Harmonizome dataset MPO Gene-Phenotype Associations
Set type: phenotype
Association: gene-phenotype associations from phenotyping studies of knockout mice
Measurement: association by various assays depending on phenotype

Genes (18):
ADRA1B CHST8 CSF1R FSHR GAL GHR GSX1 LHB LHCGR LHX3 NKX2-1 NPC1 PTGFR RSPO1 SIRT1 TNF VIP ZGLP1

Gene set: abnormal sex gland secretion
anomaly in the production and/or release of hormones from a cell or a gland of the reproductive system (Mammalian Phenotype Ontology, MP_0002779)
Link: http://www.informatics.jax.org/searches/Phat.cgi?id=MP:0002779
